meiotic G2/MI DNA replication checkpoint signaling
Candida parapsilosis CDC317, Gene Ontology annotations

A signal transduction process that controls the G2/M1 transition of the meiotic cell cycle and prevents the initiation of nuclear division until DNA replication is complete.

Identifier: GO:0033315
Synonyms: meiotic cell cycle DNA replication checkpoint; meiotic G2/MI DNA replication checkpoint; signal transduction involved in meiotic DNA replication checkpoint
Parent terms: is a DNA replication checkpoint signaling; is a meiotic DNA integrity checkpoint signaling; is a negative regulation of G2/MI transition of meiotic cell cycle
Aspect: biological process
Evidence codes: IEA electronic annotation

Genes annotated directly (2):
- MEC1 (protein kinase): acts upstream of or within, IEA
- RAD53 (serine/threonine/tyrosine protein kinase): acts upstream of or within, IEA
